# atrial cardiac muscle tissue morphogenesis (GO:0055009)

Organism: Danio rerio
Source: FishEnrichr library GO Biological Process GeneRIF
Set type: genes linked to the term through PubMed papers that mention both

Genes (14):
- tal1 (T-cell acute lymphocytic leukemia 1)
- gata4 (GATA binding protein 4)
- popdc2 (popeye domain cAMP effector 2)
- grem2b (gremlin 2, DAN family BMP antagonist b)
- si:busm1-153o2.2 (si:busm1-153o2.2)
- nkx2-5 (NK2 homeobox 5)
- tbx5a (T-box transcription factor 5a)
- cyp26a1 (cytochrome P450 family 26 subfamily A member 1)
- grk5 (G protein-coupled receptor kinase 5)
- grk3 (G protein-coupled receptor kinase 3)
- rhoua (ras homolog family member Ua)
- pdlim7 (PDZ and LIM domain 7)
- cyp26c1 (cytochrome P450 family 26 subfamily C member 1)
- atoh8 (atonal bHLH transcription factor 8)
